# Platelet Activating Factor

Organism: Homo sapiens
Source: Harmonizome dataset CTD Gene-Chemical Interactions
Set type: chemical
Association: gene-chemical associations by manual literature curation
Measurement: association by literature curation

A 2-acyl-1-alkyl-sn-glycero-3-phosphocholine where the 2-O-acyl group is specified as acetyl; a potent phospholipid activator and mediator of many leukocyte functions, including platelet aggregation, inflammation, and anaphylaxis. (Chemical Entities of Biological Interest Ontology, CHEBI_36707)

Genes (13):
ALOX5 CCL2 CXCL8 EDN1 EDNRB ITGAM NCEH1 NFKBIA PTAFR RGS4 SELL SELP TNF

Link: http://ctdbase.org/detail.go?type=chem&acc=D010972
